PD134121
Homo sapiens, Probes & Drugs

Targets (6):
- HDAC1 (histone deacetylase 1): cellular pActivity 6.41
- HDAC2 (histone deacetylase 2): cellular pActivity 6.41
- HDAC3 (histone deacetylase 3): cellular pActivity 6.41
- HDAC6 (histone deacetylase 6): cellular pActivity 6.41
- HDAC8 (histone deacetylase 8): biochemical pActivity 5.13
- NCOR2 (nuclear receptor corepressor 2): cellular pActivity 7.58
